GOBP_NADPLUS_METABOLIC_PROCESS
Homo sapiens, MSigDB 2026.2.Hs, GO biological process

NAD+ metabolic process

Exact source: GO:0019674

Members (44):
ACMSD, AFMID, ASPDH, GOT1, GOT2, GPD1L, GPD2, HAAO, IDH2, IDO1, IDO2, KMO, KYNU, LDHB, MACROH2A1, MDH1, MDH1B, MDH2, ME1, NADK, NADK2, NADSYN1, NAMPT, NAPRT, NMNAT1,
NMNAT2, NMNAT3, NMRK1, NMRK2, NNMT, NUDT12, NUDT17, PARP14, PC, PNP, QPRT, SARM1, SLC22A13, SLC25A11, SLC25A12, SLC25A13, SLC25A18, SLC25A22, VCP
